Organism: Mus musculus
Source: Mouse Genome Informatics, Mammalian Phenotype annotations of single-gene genotypes

Genes whose perturbation gives this phenotype (23):
- Atoh7 (atonal bHLH transcription factor 7): Atoh7<tm1Gla>/Atoh7<tm1Gla> PMID:15980246
- Fbxl3 (F-box and leucine-rich repeat protein 3): Fbxl3<tm1Kei>/Fbxl3<tm1Kei> PMID:23452856
- Kdm1a (lysine (K)-specific demethylase 1A): Kdm1a<tm1.1Sbae>/Kdm1a<tm1.1Sbae> PMID:24582500
- Maged1 (MAGE family member D1): Maged1<tm1Xgao>/Y PMID:20300063; Maged1<tm1Xgao>/Maged1<tm1Xgao> PMID:20300063
- Opn4 (opsin 4 (melanopsin)): Opn4<tm4(DTA)Saha>/Opn4<tm4(DTA)Saha> PMID:18432195
- Opn5 (opsin 5): Opn5<tm1.1Yau>/Opn5<tm1.1Yau> PMID:26392540
- Per1 (period circadian clock 1): Per1<tm1Saco>/Per1<tm1Saco> PMID:15888647
- Play16: Play16/Play16<+>
- Play19: Play19/Play19<+>
- Play40: Play40/Play40<+>
- Play44: Play44/Play44<+>
- Play47: Play47/Play47<+>
- Play78: Play78/Play78<+>
- Play79: Play79/Play79<+>
- Play81: Play81/Play81<+>
- Pou4f2 (POU domain, class 4, transcription factor 2): Pou4f2<tm1Nat>/Pou4f2<tm1Nat> PMID:19323995
- Rasd1 (RAS, dexamethasone-induced 1): Rasd1<tm1Pngr>/Rasd1<tm1Pngr> PMID:15339652
- Rax (retina and anterior neural fold homeobox): Rax<ey1>/Rax<ey1> PMID:10357435
- Sfpq (splicing factor proline/glutamine rich (polypyrimidine tract binding protein associated)): Sfpq<Gt(BC0256)Wtsi>/Sfpq<+> PMID:22966205
- Tnc (tenascin C): Tnc<tm1Msch>/Tnc<tm1Msch> PMID:16553788
- U2af1l4 (U2 small nuclear RNA auxiliary factor 1-like 4): U2af1l4<tm1.2Tmo>/U2af1l4<tm1.2Tmo> PMID:24837677
- Vipr2 (vasoactive intestinal peptide receptor 2): Vipr2<tm1Ajh>/Vipr2<tm1Ajh> PMID:12086606
- Zfhx3 (zinc finger homeobox 3): Zfhx3<Sci>/Zfhx3<+> PMID:15248865

Phenotype: abnormal circardian behavior entrainment
anomaly in the synchronization of a circadian behavior to environmental time cues such as light
Identifier: MP:0020476
Synonyms: abnormal circardian behaviour entrainment
Parent terms: is a abnormal circadian behavior
